Organism: Homo sapiens
Source: miEAA, NPInter mature

microRNAs (16):
hsa-miR-374b-3p, hsa-miR-375-3p, hsa-miR-543, hsa-miR-3065-3p, hsa-miR-593-3p, hsa-miR-29c-3p, hsa-miR-4293, hsa-miR-29b-2-5p, hsa-miR-3143, hsa-miR-452-3p, hsa-miR-29a-3p, hsa-miR-670-5p, hsa-miR-409-5p, hsa-miR-181b-3p, hsa-miR-3184-3p, hsa-miR-626

microRNA set: TIMM8B
